Organism: Homo sapiens
Source: miEAA, miRBase Seed family mature

microRNAs (1):
hsa-miR-511-3p

microRNA set: AUGUGUA
